Organism: Homo sapiens
Source: CellMarker 2.0
Tissue: Brain
Condition: Glioma

Marker genes (5):
- AIF1 (allograft inflammatory factor 1): experiment (PMID 33975634)
- CD14 (CD14 molecule): experiment (PMID 33975634)
- CD163 (CD163 molecule): experiment (PMID 33975634)
- CD33 (CD33 molecule): review (PMID 34117475)
- TYROBP (transmembrane immune signaling adaptor TYROBP): experiment (PMID 33975634)

Cell type: Myeloid cell, Brain, Glioma
Cell Ontology: CL:0000763
Papers: Deconvolution of cell type-specific drug responses in human tumor tissue with single-cell RNA-seq. Genome medicine 2021 (PMID 33975634) | The immune landscape of common CNS malignancies: implications for immunotherapy. Nature reviews. Clinical oncology 2021 (PMID 34117475)
